autophagy of mitochondrion (GO:0000422)
Caenorhabditis elegans, WormEnrichr library Coexpression Predicted GO Biological Process 2018

Set type: genes predicted for the term from their co-expression with genes already linked to it

Genes (66):
- rpb-7 (DNA-directed RNA polymerase II subunit RPB7)
- copz-1 (putative coatomer subunit zeta)
- rsp-4 (putative splicing factor, arginine/serine-rich 4)
- nrde-3 (Nuclear RNAi defective-3 protein)
- flwr-1 (Calcium channel flower)
- bra-1 (MYND-type domain-containing protein)
- alg-2 (Protein argonaute-1)
- sorf-1 (Suppressor of organelle fusion 1)
- rsp-2 (putative splicing factor, arginine/serine-rich 2)
- ubc-3 (UBC core domain-containing protein;UBIQUITIN_CONJUGAT_2 domain-containing protein)
- mdt-18 (Mediator of RNA polymerase II transcription subunit 18)
- fox-1 (Sex determination protein fox-1)
- cdl-1 (Histone RNA hairpin-binding protein)
- top-1 (DNA topoisomerase 1)
- hsb-1 (Heat shock factor-binding protein 1)
- pbrm-1 (Bromo domain-containing protein;HMG box domain-containing protein)
- hmg-1.2 (High mobility group protein 1.2)
- ash-2 (B30.2/SPRY domain-containing protein;Set1/Ash2 histone methyltransferase complex subunit ash-2)
- elof-1 (Transcription elongation factor 1 homolog)
- asd-1 (RRM domain-containing protein)
- lin-37 (uncharacterized protein)
- arf-1 (ADP-ribosylation factor 1-like 2)
- apc-11 (Anaphase-promoting complex subunit 11)
- sms-2 (Phosphatidylcholine:ceramide cholinephosphotransferase 2)
- hlh-2 (Helix-loop-helix protein hlh-2)
- taf-10 (Transcription initiation factor TFIID subunit 10)
- rsp-6 (putative splicing factor, arginine/serine-rich 6)
- sam-4 (BLOC-1-related complex subunit 5)
- snr-3 (Sm domain-containing protein;putative small nuclear ribonucleoprotein Sm D1)
- his-72 (Histone H3.3 type 2)
- lgg-1 (Protein lgg-1)
- mag-1 (Protein mago nashi homolog)
- sex-1 (Steroid hormone receptor family member cnr14)
- gnrr-2 (G-protein coupled receptors family 1 profile domain-containing protein)
- cdc-14 (Tyrosine-protein phosphatase cdc-14)
- sup-36 (SUPpressor)
- cec-4 (Chromo domain-containing protein cec-4)
- dpy-27 (Chromosome condensation protein dpy-27)
- set-1 (Histone-lysine N-methyltransferase set-1;SET domain-containing protein)
- hel-1 (Spliceosome RNA helicase DDX39B homolog)
- dpy-30 (Dosage compensation protein dpy-30)
- vhl-1 (von Hippel-Lindau tumor suppressor homolog)
- cdk-4 (Cyclin-dependent kinase 4 homolog)
- C56E6.2 (Ras-related protein Rab-21)
- hst-6 (Heparan-sulfate 6-O-sulfotransferase)
- lsy-2 (Zinc finger protein lsy-2)
- epg-9 (Autophagy-related protein 101)
- F54E7.9 (N-terminal methionine N(alpha)-acetyltransferase NatE)
- atg-16.2 (Autophagic-related protein 16.2)
- ags-3 (Activator of G protein signaling;TPR_REGION domain-containing protein;Tetratricopeptide repeat protein 28)
- bir-1 (Chromosomal passenger complex protein bir-1)
- dpff-1 (Zinc finger protein dpff-1)
- cdt-1 (CDT1 Geminin-binding domain-containing protein)
- unc-37 (Transcription factor unc-37)
- snrp-3 (U1 small nuclear ribonucleoprotein C)
- atg-18 (Autophagy-related protein 18)
- epg-2 (Ectopic P granules protein 2)
- lgg-2 (Protein lgg;Protein lgg-2)
- mig-2 (Ras-related C3 botulinum toxin substrate 1;Signal recognition particle protein)
- rab-14 (Ras-related protein Rab-14)
- cks-1 (Cyclin-dependent kinases regulatory subunit)
- snfc-5 (SWI/SNF Subunit INI1 DNA binding domain-containing protein)
- dct-1 (NIP3 homolog)
- pen-2 (Gamma-secretase subunit pen-2)
- swan-1 (WD_REPEATS_REGION domain-containing protein)
- lin-66 (GATA-type domain-containing protein)
